Organism: Homo sapiens
Source: Probes & Drugs

Targets (26):
- TSHR (thyroid stimulating hormone receptor): biochemical pActivity 4.4
- PMP22 (peripheral myelin protein 22): biochemical pActivity 4.62
- P4HA1 (prolyl 4-hydroxylase subunit alpha 1): biochemical pActivity 5.05
- MEX-5: biochemical pActivity 4.54
- HPGD (15-hydroxyprostaglandin dehydrogenase): biochemical pActivity 4.4
- TGR: biochemical pActivity 6.05
- POLB (DNA polymerase beta): biochemical pActivity 4.88
- LMNA (lamin A/C): biochemical pActivity 5.45
- MAPT (microtubule associated protein tau): biochemical pActivity 4.7
- BLM (BLM RecQ like helicase): biochemical pActivity 5.2
- APEX1 (apurinic/apyrimidinic endodeoxyribonuclease 1): biochemical pActivity 5.1
- RGS12 (regulator of G protein signaling 12): biochemical pActivity 4.6
- UREC: covalent
- GNAI1 (G protein subunit alpha i1): biochemical pActivity 4.6
- THPO (thrombopoietin): biochemical pActivity 5.0
- HIF1A (hypoxia inducible factor 1 subunit alpha): biochemical pActivity 4.8
- CHRM1 (cholinergic receptor muscarinic 1): biochemical pActivity 5.25
- ORA1: biochemical pActivity 4.64
- TDP1 (tyrosyl-DNA phosphodiesterase 1): biochemical pActivity 4.65
- HSD17B10 (hydroxysteroid 17-beta dehydrogenase 10): biochemical pActivity 5.4
- POS-1: biochemical pActivity 4.3
- FFP: biochemical pActivity 4.32
- KDM4E (lysine demethylase 4E): biochemical pActivity 4.55
- NFKB1 (nuclear factor kappa B subunit 1): biochemical pActivity 5.85
- GAA (alpha glucosidase): biochemical pActivity 5.45
- IAP: biochemical pActivity 5.38

Compound: DOPAC
